Organism: Homo sapiens
Source: Harmonizome dataset GO Biological Process Annotations 2015
Set type: biological process

Genes (21):
CYP2C18, CYP2W1, CYP2F1, CYP2E1, CYP2A6, CYP2A13, CYP2S1, CYP2U1, CYP2D6, CYP2J2, CYP2C19, NR1I2, CYP2C9, CYP2C8, CYP2B6, CYP2A7, CYP2R1, CYP1A2, CYP3A4, NOS1, CYP4B1

Set: exogenous drug catabolic process
The chemical reactions and pathways resulting in the breakdown of a drug that has originated externally to the cell or organism. (Gene Ontology, GO_0042738)
Link: http://amigo.geneontology.org/amigo/term/GO:0042738
